L-lysine biosynthetic process
Candidozyma auris, Gene Ontology annotations

The chemical reactions and pathways resulting in the formation of L-lysine, 2,6-diaminohexanoic acid.

Identifier: GO:0009085
Synonyms: lysine anabolism; lysine biosynthesis; lysine formation; lysine synthesis
Parent terms: is a aspartate family amino acid biosynthetic process
Aspect: biological process
Evidence codes: IEA electronic annotation

Genes annotated directly: acts upstream of or within, IEA (12):
- B9J08_000755
- CJI97_003721
- B9J08_001756
- B9J08_003271
- B9J08_002375
- B9J08_000015
- B9J08_003722
- CJI97_003346
- CJI97_002417
- CJI97_003796
- CJI97_000022
- B9J08_003205
